Gene list: PMC11103046__F2
Species: Homo sapiens
Database: Harmonizome dataset PFOCR Pathway Figure Associations 2024
Description: The Anticancer Effects of SGLT2iSGLT2 inhibitors (SGLT2i) inhibit glucose uptake by inhibiting SGLTs (SGLT-1 and SGLT-2) and glucose transporters (GLUTs) (Pathway Figure Optical Character Recognition, )
Study: PMC11103046
Link: https://pfocr.wikipathways.org/figures/PMC11103046__F2.html
Set type: pathway
Association: protein-pathway associations extracted from figures in published literature
Measurement: association by literature curation

Genes (7):
- FOXA1 (forkhead box A1)
- SHH (sonic hedgehog signaling molecule)
- YAP1 (Yes1 associated transcriptional regulator)
- TIMP1 (TIMP metallopeptidase inhibitor 1)
- HNRNPK (heterogeneous nuclear ribonucleoprotein K)
- MTOR (mechanistic target of rapamycin kinase)
- EGFR (epidermal growth factor receptor)
